Relations of Homo sapiens CDH2 in MSigDB transcription factor motif sets, through Pathway Commons

CDH2 has its expression controlled by E2F1; EGR1; EGR2; EGR3; EGR4; GABPA; GABPB2; GATA1; GATA6; LEF1; LMO2; MAZ; MYOD1; NR3C1; SP1; TAL1; TCF3; TFCP2.